# Hepatocellular carcinoma (fibrolamellar variant)

Organism: Homo sapiens
Source: Enrichr library Rare Diseases AutoRIF Gene Lists
Set type: genes associated with a disease
Resource: https://amp.pharm.mssm.edu/geneshot/

Genes (32):
AFP, APC, BCL2, BIRC5, CAD, CD163, CD34, CD68, CD99, CDH1, CEACAM5, DNAJB1, EFS, EGFR, EPCAM, FAP, GPC3, HCCS, HGF, IGF2BP1, KRT7, MARS1, MR1, NRAS, PCNA,
PIP, POR, PRKACA, RB1, RELA, TP53, TTPA
